Gene list: Ganglioside GD1b (d18:0/26:1(17Z))
Species: Homo sapiens
Database: Harmonizome dataset HMDB Metabolites of Enzymes
Link: http://www.hmdb.ca/metabolites/HMDB11821
Set type: metabolite
Association: protein-metabolite associations by manual literature curation
Measurement: association by literature curation

Genes (39):
- GBA2 (glucosylceramidase beta 2)
- PIGA (phosphatidylinositol glycan anchor biosynthesis class A)
- PIGL (phosphatidylinositol glycan anchor biosynthesis class L)
- PIGK (phosphatidylinositol glycan anchor biosynthesis class K)
- CD1D (CD1d molecule)
- LBP (lipopolysaccharide binding protein)
- PIGF (phosphatidylinositol glycan anchor biosynthesis class F)
- PIGO (phosphatidylinositol glycan anchor biosynthesis class O)
- PIGV (phosphatidylinositol glycan anchor biosynthesis class V)
- B3GNT5 (UDP-GlcNAc:betaGal beta-1,3-N-acetylglucosaminyltransferase 5)
- PIGW (phosphatidylinositol glycan anchor biosynthesis class W)
- CD1A (CD1a molecule)
- PIGC (phosphatidylinositol glycan anchor biosynthesis class C)
- PIGU (phosphatidylinositol glycan anchor biosynthesis class U)
- PIGM (phosphatidylinositol glycan anchor biosynthesis class M)
- PIGS (phosphatidylinositol glycan anchor biosynthesis class S)
- PIGH (phosphatidylinositol glycan anchor biosynthesis class H)
- PLEKHA8P1 (pleckstrin homology domain containing A8 pseudogene 1)
- PIGP (phosphatidylinositol glycan anchor biosynthesis class P)
- CPTP (ceramide-1-phosphate transfer protein)
- PIGN (phosphatidylinositol glycan anchor biosynthesis class N)
- B3GALT5 (beta-1,3-galactosyltransferase 5)
- GBGT1 (globoside alpha-1,3-N-acetylgalactosaminyltransferase 1 (FORS blood group))
- PIGT (phosphatidylinositol glycan anchor biosynthesis class T)
- PIGY (phosphatidylinositol glycan anchor biosynthesis class Y)
- NPC2 (NPC intracellular cholesterol transporter 2)
- GM2A (ganglioside GM2 activator)
- GLTP (glycolipid transfer protein)
- PIGQ (phosphatidylinositol glycan anchor biosynthesis class Q)
- CD1B (CD1b molecule)
- CD1C (CD1c molecule)
- PLEKHA8 (pleckstrin homology domain containing A8)
- CD1E (CD1e molecule)
- PIGB (phosphatidylinositol glycan anchor biosynthesis class B)
- PIGZ (phosphatidylinositol glycan anchor biosynthesis class Z (Gwada blood group))
- PIGX (phosphatidylinositol glycan anchor biosynthesis class X)
- GLTPD2 (glycolipid transfer protein domain containing 2)
- PIGG (phosphatidylinositol glycan anchor biosynthesis class G (EMM blood group))
- GPAA1 (glycosylphosphatidylinositol anchor attachment 1)
